Organism: Mus musculus
Source: CellMarker 2.0
Tissue: Lung
Condition: normal

Marker genes (2):
- Cd3e (CD3 antigen, epsilon polypeptide): reported as CD3; experiment (PMID 31829999)
- Cd4 (CD4 antigen): experiment (PMID 31829999)

Cell type: T helper 1(Th1) cell, Lung
Cell Ontology: CL:0000545
Papers: Soluble PD-L1 improved direct ARDS by reducing monocyte-derived macrophages. JCI insight 2019 (PMID 31829999)
